Organism: Homo sapiens
Source: Gene Ontology annotations
Aspect: biological process
Evidence codes: TAS traceable author statement

Genes annotated directly (1):
- CYP1A1 (cytochrome P450 family 1 subfamily A member 1): involved in, TAS

GO term: ethylene metabolic process
The chemical reactions and pathways involving ethylene (C2-H4, ethene), a simple hydrocarbon gas that can function in plants as a growth regulator.
Identifier: GO:0009692
Synonyms: ethene metabolic process; ethene metabolism; ethylene metabolism
Parent terms: is a olefin metabolic process
